Organism: Homo sapiens
Source: Harmonizome dataset Pathway Commons Protein-Protein Interactions
Set type: interacting protein
Association: protein-protein associations from low-throughput or high-throughput protein-protein interaction data
Measurement: association by data aggregation

Genes (2):
- ADK (adenosine kinase)
- NUDT15 (nudix hydrolase 15)

Gene list: SRD5A3
steroid 5 alpha-reductase 3. The protein encoded by this gene belongs to the steroid 5-alpha reductase family, and polyprenol reductase subfamily. It is involved in the production of androgen 5-alpha-dihydrotestosterone (DHT) from testosterone, and maintenance of the androgen-androgen receptor activation pathway. This protein is also necessary for the conversion of polyprenol into dolichol, which is required for the synthesis of dolichol-linked monosaccharides and the oligosaccharide precursor used for N-linked glycosylation of proteins. Mutations in this gene are associated with congenital disorder of glycosylation type Iq. [provided by RefSeq, Mar 2011] (NCBI Entrez Gene Database, 79644)
Link: http://www.ncbi.nlm.nih.gov/gene/79644
